Organism: Mus musculus
Source: Gene Ontology annotations
Aspect: molecular function
Evidence codes: IEA electronic annotation; ISO sequence orthology

Genes annotated directly (1):
- Pudp: enables, IEA; ISO

GO term: pseudouridine 5'-phosphatase activity
Catalysis of the reaction: pseudouridine 5'-phosphate + H2O = pseudouridine + phosphate.
Identifier: GO:1990738
Parent terms: is a phosphatase activity
